Organism: Homo sapiens
Source: Enrichr library Rare Diseases GeneRIF ARCHS4 Predictions
Set type: genes associated with a disease
Resource: https://www.ncbi.nlm.nih.gov/gene/about-generif

Genes (200):
ASL, AGXT2, UGT2B4, FGB, ORM2, TF, SLC39A14, BHMT2, PAH, PRODH2, TDO2, SLC13A5, C4A, AGT, ALDH4A1, CYP2B6, C9, HGD, SERPINF2, MBL2, GLYCTK, ADH4, CPN2, F7, HGFAC,
ACSM2B, CYP4F2, SERPINA1, F9, ANG, ORM1, HNF4A, HPX, SLCO1B1, NR1H4, C4B, SERPIND1, NR1I2, ADH1A, F11, F5, HPN, MST1, TM4SF5, SERPINA5, F10, CFHR5, UGT1A4, TMPRSS6, CYP2E1,
AOX1, C2, APOF, MAT1A, AMDHD1, AFM, ANGPTL3, C8B, RGN, RBP4, PROC, C2orf72, ASGR1, FMO3, ACOT12, HAO1, OTC, APOH, FGL1, CFB, SEC16B, APCS, RBP5, A1BG, ASGR2,
SERPINA7, C4BPA, ABCG5, CPN1, AKR1C4, UGT2B10, VTN, ALB, CFHR1, PLGLB2, MTND4P20, ABCC2, RP5-966M1.6, SLC38A3, CYP4A22, AHSG, UGT2B27P, APOA2, C6, CYP2A6, SERPINA11, C3P1, ACSM5, CYP2D6, APOA5,
ARG1, CYP2C9, GBP7, TFR2, PON1, GYS2, FGA, C4B_2, PCSK6, INHBC, ADH6, SLC25A47, APOC1, DPYS, CFHR3, MST1P2, SULT2A1, HSD17B6, ABCC6, ITIH3, CRYAA, APOC3, HRG, SLC17A2, SLC22A1,
SLC10A1, IGFBP1, POR, C8A, FGFR4, BAAT, SDS, ACSM2A, SLC2A2, APOM, PLG, UROC1, SEMA4G, HYAL1, APOC4-APOC2, ABCG8, C5, C3, FTCD, SARDH, SAA4, SMLR1, F12, CYP4A11, GCKR,
SERPINA10, CFHR2, BPIFB2, ACOX2, ABCB11, F13B, CFI, PGLYRP2, A2M, IGFALS, F2, ITIH2, ITIH4, GJB1, ENTPD5, TAT, EHHADH, CYP2C8, RP4-608O15.3, CPB2, PIPOX, UGT2B7, GPC3, APOC2, A1CF,
SERPINC1, HAO2, AGXT, NR0B2, PCK2, ITIH1, APOB, HPR, MASP2, KNG1, CP, G6PC1, CYP8B1, HPD, SERPINA4, AMBP, CFHR4, SERPINA3, ABCB4, FMO5, SLC22A7, MLXIPL, RP11-903H12.5, HP, FGG

Gene list: Factor VII deficiency
